# Cytoskeleton: intermediate filament protein

Organism: Caenorhabditis elegans
Source: WormCat

Genes (12):
ifb-1, ifd-2, ifc-2, ifd-1, mua-6, F10C1.8, ifb-2, ifa-1, ifa-3, ifp-1, ifc-1, ifo-1
